Organism: Homo sapiens
Source: Enrichr library Tissue Protein Expression from ProteomicsDB
Set type: proteins with high abundance in a cell line or tissue by mass spectrometry
Resource: https://www.proteomicsdb.org/

Genes (301):
ABHD1 ACAP1 ADA2 ADGRG3 ADIPOR2 ADTRP AFG2B AGTPBP1 ANAPC15 ANKRD10 ANP32D ANXA2R AP3M2 ARF3 ARHGAP15 ARHGAP30 ARHGAP42 ARMC7 ARRDC1 ATF7IP BCAT1 BIRC7 BOLL BRSK1 BTBD8
C1orf50 C1orf52 C2orf69 CARMIL2 CASD1 CASKIN2 CASP2 CBX6 CCDC112 CCDC26 CCDC88B CCNI2 CCR5 CD1A CD1B CD1C CD1E CD3D CD3E CD3G CD5 CDC14C CDKN2D CELA1 CENPM
CEP41 CEP97 CERKL CIB2 CITED2 CLCN3 CLCNKB CLGN CMKLR2 CNOT6 CNST CREB1 CYP2B6 DAB2IP DAXX DCAF16 DCAF5 DCP1B DEF6 DENND10P1 DEPDC1 DGKE DMRTA1 DMRTC2 DNA2
DNAH2 DNAI1 DNAJB3P DNTT DOCK8 DRP2 DUSP21 E2F3 ELF1 EPHA3 ERCC5 ETV2 EZH2 FAM120C FAM169A FAM182A FANCA FAR2 FCHO1 FIBCD1 FIGN FNDC5 FYB1 GALNT17 GCFC2
GIMAP8 GNAT1 GPATCH8 GPR162 GPRC6A GRAP2 GSC2 HAUS6 HCRTR1 HIRIP3 HMGCR HOMER1 IFT80 IKZF1 IL17RC IL21R INSM1 IRX3 ISL2 ITGA4 ITK IZUMO2 JHY KATNA1 KCNJ12
KCTD16 KDM6B KIAA0040 KIAA1671 KIF21B KIF27 KLF15 KPNA5 KTI12 LCP2 LCT LEF1 LENG8 LETMD1 LHX4 LIF LIG4 LIMD2 LMBRD1 LRRC2 LRTM3 MAGEB5 MAML3 MAPKBP1 MDP1
MIER1 MND1 MNT MPEG1 MREG MUS81 MYL4 MYO1G NAIP NAV2 NCOA3 NDST3 NFATC2IP NFKBIL1 NKX2-3 NLGN2 NOAZFP NOTCH1 NPBWR2 NUDT11 OLFM1 OR10G2 OR4K13 OR56A1 OR5K4
OR6T1 OSBPL5 OSR2 PANK2 PASK PDCD2 PDE7A PDSS1 PEX5 PHACTR4 PIAS1 PIGN PIKFYVE PLCZ1 PLPP4 PLPP5 PNRC1 POU2F1 PPM1E PROK2 PROX2 PRR12 PRR23E PRR9 PRSS48
PSMC3IP PTPRCAP PTPRE PTX4 RAB39B RAD51D RAD54L2 RADX RAF1 RASAL3 RASSF2 RBFOX1 RBL1 RCCD1 REL RHOH RIMBP2 RUFY3 RUNX1 RWDD3 RXRB SASH3 SATB1 SBNO2 SCN4A
SEMA4D SETD1A SH2D1A SIGLEC1 SIGLEC12 SIGLEC8 SIX1 SIX2 SLC10A7 SLC28A3 SLIT3 SLITRK3 SMARCAL1 SNPH SPAG17 SPINK6 SPSB2 SPSB3 SPTBN5 SSH2 ST3GAL3 STOX2 STYX SUSD6 SUZ12
SWSAP1 TAAR9 TAF4 TAF5 TBX15 TCEANC2 TDP1 TESC TEX30 TFDP2 TGS1 THEMIS TMEM135 TMEM50A TMOD4 TMPRSS2 TNIK TNRC6C TOX TP53BP2 TPCN1 TRIB2 TRIL TRIM8 TRPC7
TSPYL3 TTF2 UBASH3A UST VAV1 VAV3 VILL VPS13B WASF1 WDR89 WIPF1 YEATS4 ZAP70 ZMYM3 ZMYND11 ZNF137P ZNF333 ZNF404 ZNF438 ZNF552 ZNF606 ZNF619 ZNF69 ZNF818P ZRANB1
ZSWIM2

Gene set: MOLT-4 cell
